Organism: Rattus norvegicus
Source: Alliance of Genome Resources disease annotations
Evidence codes: IEA electronic annotation

Associated genes (1):
- Ltbp3 (latent transforming growth factor beta binding protein 3): implicated via orthology, IEA based on LTBP3 (Hsa), Ltbp3 (Mmu)

Disease: brachyolmia-amelogenesis imperfecta syndrome
A syndrome characterized by skeletal dysplasia (broad ilia, elongated femoral necks with coxa valga, scoliosis), mild platyspondyly, short trunked short stature, and amelogenesis imperfecta that has material basis in autosomal recessive inheritance of homozygous or compound heterozygous mutation in the latent transforming growth factor beta binding protein 3 gene (LTBP3) on chromosome 11q13.
Identifier: DOID:0090143
Synonyms: DASS; dental anomalies and short stature; platyspondyly with amelogenesis imperfecta; selective tooth agenesis 6; skeletal dysplasia with amelogenesis imperfecta and platyspondyly; STHAG6
Parent terms: is a brachyolmia; is a autosomal recessive disease; is a amelogenesis imperfecta; is a syndrome
